Term: lysosomal storage disease
Species: Homo sapiens
Database: DISEASES (Jensen lab), knowledge channel; confidence from 1 to 5
Description: An inherited metabolic disorder that involve an abnormal accumulation of substances inside the lysosome resulting from defects in lysosomal function.
Identifier: DOID:3211
Synonyms: disorder of lysosomal enzyme; inborn lysosomal enzyme disorder; lysosomal enzyme disorder; lysosomal enzyme disorders; lysosomal storage diseases; lysosomal storage metabolism disorder
Parent terms: is a inherited metabolic disorder
Child terms with annotated genes: Danon disease (1); aspartylglucosaminuria (1); galactosialidosis (1); Schindler disease (1); cystinosis (1); mucopolysaccharidosis (14); beta-mannosidosis (1); Mannosidase Deficiency Diseases (2); Lysosomal Storage Diseases, Nervous System (24); lipid storage disease (45)

Genes annotated directly: confidence 5, MedlinePlus | confidence 4, UniProtKB-KW (31):
- ARSA (arylsulfatase A)
- ARSB (arylsulfatase B)
- CLN3 (CLN3 lysosomal/endosomal transmembrane protein, battenin)
- CLN5 (CLN5 lysosomal BMP synthase)
- CLN6 (CLN6 transmembrane ER protein)
- CLN8 (CLN8 transmembrane ER and ERGIC protein)
- CTSD (cathepsin D)
- DNAJC5 (DnaJ heat shock protein family (Hsp40) member C5)
- GBA1 (glucosylceramidase beta 1)
- GLB1 (galactosidase beta 1)
- GM2A (ganglioside GM2 activator)
- GNPTAB (N-acetylglucosamine-1-phosphate transferase subunits alpha and beta)
- GNPTG (N-acetylglucosamine-1-phosphate transferase subunit gamma)
- GNS (glucosamine (N-acetyl)-6-sulfatase)
- GRN (granulin precursor)
- GUSB (glucuronidase beta)
- HEXA (hexosaminidase subunit alpha)
- HEXB (hexosaminidase subunit beta)
- HGSNAT (heparan-alpha-glucosaminide N-acetyltransferase)
- IDS (iduronate 2-sulfatase)
- IDUA (alpha-L-iduronidase)
- MCOLN1 (mucolipin TRP cation channel 1)
- MFSD8 (major facilitator superfamily domain containing 8)
- NAGLU (N-acetyl-alpha-glucosaminidase)
- NPC1 (NPC intracellular cholesterol transporter 1)
- NPC2 (NPC intracellular cholesterol transporter 2)
- PPT1 (palmitoyl-protein thioesterase 1)
- PSAP (prosaposin)
- SGSH (N-sulfoglucosamine sulfohydrolase)
- SMPD1 (sphingomyelin phosphodiesterase 1)
- SUMF1 (sulfatase modifying factor 1)

Genes annotated directly: confidence 5, MedlinePlus (22):
ABHD5, AGA, APOC3, ASAH1, CTNS, CTSA, CYP27A1, FUCA1, GALC, GCKR, GLA, GNE, LAMP2, LIPA, MAN2B1, MANBA, MBOAT7, NAGA, NEU1, PNPLA3, TM6SF2, TRIB1

Genes annotated directly: confidence 4, UniProtKB-KW (9):
TPP1 VPS33A ATP13A2 GALNS CTSF CLCN6 ARSK KCTD7 HYAL1

Further genes annotated to more specific terms (4):
- STX3 (syntaxin 3)
- ALDH3A2 (aldehyde dehydrogenase 3 family member A2)
- MYO5B (myosin VB)
- GAA (alpha glucosidase)
